# PMC6240761 F1

Organism: Homo sapiens
Source: Enrichr library PFOCR Pathways 2023
Set type: genes read from a pathway figure of a published paper
Resource: https://pfocr.wikipathways.org/

Genes (9):
GC, GHR, CCR2, IGF1, CCL12, CRH, EGFR, TNF, CCL2

Study: PMC6240761
